Gene list: Acute Undifferentiated Leukemia
Species: Homo sapiens
Database: Harmonizome dataset DisGeNET Gene-Disease Associations
Link: https://www.disgenet.org/browser/0/1/0/C0280141
Set type: disease
Association: gene-disease associations curated from genetic association studies
Measurement: genetic association by data aggregation from genome-wide association and other genetic association studies

Genes (116):
- ABL1 (ABL proto-oncogene 1, non-receptor tyrosine kinase)
- ADA (adenosine deaminase)
- ADGRE2 (adhesion G protein-coupled receptor E2)
- ADGRE5 (adhesion G protein-coupled receptor E5)
- AHR (aryl hydrocarbon receptor)
- AKT1 (AKT serine/threonine kinase 1)
- ALOX15 (arachidonate 15-lipoxygenase)
- ANPEP (alanyl aminopeptidase, membrane)
- BAALC (BAALC binder of MAP3K1 and KLF4)
- BCL2 (BCL2 apoptosis regulator)
- BCL6 (BCL6 transcription repressor)
- BCR (BCR activator of RhoGEF and GTPase)
- CASP9 (caspase 9)
- CBFA2T3 (CBFA2/RUNX1 partner transcriptional co-repressor 3)
- CCL3 (C-C motif chemokine ligand 3)
- CD34 (CD34 molecule)
- CD38 (CD38 molecule)
- CD93 (CD93 molecule)
- CD96 (CD96 molecule)
- CLEC12A (C-type lectin domain family 12 member A)
- COLEC10 (collectin subfamily member 10)
- CREB1 (cAMP responsive element binding protein 1)
- CREBBP (CREB binding lysine acetyltransferase)
- CSF1R (colony stimulating factor 1 receptor)
- CTNNB1 (catenin beta 1)
- CTSG (cathepsin G)
- CXCL8 (C-X-C motif chemokine ligand 8)
- CXCR4 (C-X-C motif chemokine receptor 4)
- DEK (DEK proto-oncogene)
- DNMT3B (DNA methyltransferase 3 beta)
- EGLN1 (egl-9 family hypoxia inducible factor 1)
- EIF4E (eukaryotic translation initiation factor 4E)
- EPO (erythropoietin)
- ERG (ETS transcription factor ERG)
- EZH2 (enhancer of zeste 2 polycomb repressive complex 2 subunit)
- F2R (coagulation factor II thrombin receptor)
- FGFR1 (fibroblast growth factor receptor 1)
- FLT3 (fms related receptor tyrosine kinase 3)
- FN1 (fibronectin 1)
- FOXM1 (forkhead box M1)
- GATA1 (GATA binding protein 1)
- GATA2 (GATA binding protein 2)
- GLI2 (GLI family zinc finger 2)
- HHEX (hematopoietically expressed homeobox)
- HIF1A (hypoxia inducible factor 1 subunit alpha)
- HLF (HLF transcription factor, PAR bZIP family member)
- HOXA9 (homeobox A9)
- HSPA5 (heat shock protein family A (Hsp70) member 5)
- IGF1 (insulin like growth factor 1)
- IGF2BP1 (insulin like growth factor 2 mRNA binding protein 1)
- IGFBP7 (insulin like growth factor binding protein 7)
- IKZF2 (IKAROS family zinc finger 2)
- IL2RA (interleukin 2 receptor subunit alpha)
- IL3 (interleukin 3)
- IL33R (interleukin 33 receptor)
- INKA1 (inka box actin regulator 1)
- ISG20 (interferon stimulated exonuclease gene 20)
- ITGA2B (integrin subunit alpha 2b)
- ITGB3 (integrin subunit beta 3)
- KDM1A (lysine demethylase 1A)
- KDM5B (lysine demethylase 5B)
- KDR (kinase insert domain receptor)
- KIT (KIT proto-oncogene, receptor tyrosine kinase)
- KLRC4-KLRK1 (KLRC4-KLRK1 readthrough)
- KLRK1 (killer cell lectin like receptor K1)
- KMT2A (lysine methyltransferase 2A)
- KRT7 (keratin 7)
- LMO2 (LIM domain only 2)
- LYL1 (LYL1 basic helix-loop-helix family member)
- MBD2 (methyl-CpG binding domain protein 2)
- MEF2C (myocyte enhancer factor 2C)
- MEIS1 (Meis homeobox 1)
- MME (membrane metalloendopeptidase)
- MPO (myeloperoxidase)
- MUC1 (mucin 1, cell surface associated)
- MYH11 (myosin heavy chain 11)
- NR3C1 (nuclear receptor subfamily 3 group C member 1)
- NRAS (NRAS proto-oncogene, GTPase)
- NUP214 (nucleoporin 214)
- OPN1LW (opsin 1, long wave sensitive)
- PAG1 (phosphoprotein membrane anchor with glycosphingolipid microdomains 1)
- PBX3 (PBX homeobox 3)
- PCBP4 (poly(rC) binding protein 4)
- PCDH17 (protocadherin 17)
- PDE7B (phosphodiesterase 7B)
- PHF6 (PHD finger protein 6)
- PMEL (premelanosome protein)
- PML (PML nuclear body scaffold)
- PPARG (peroxisome proliferator activated receptor gamma)
- PRKAA1 (protein kinase AMP-activated catalytic subunit alpha 1)
- PRKCH (protein kinase C eta)
- RELA (RELA proto-oncogene, NF-kB subunit)
- RRAS (RAS related)
- RUNX1 (RUNX family transcription factor 1)
- SALL4 (spalt like transcription factor 4)
- SCLY (selenocysteine lyase)
- SET (SET nuclear proto-oncogene)
- SETBP1 (SET binding protein 1)
- SIX1 (SIX homeobox 1)
- SMC4 (structural maintenance of chromosomes 4)
- SNRPN (small nuclear ribonucleoprotein polypeptide N)
- SPI1 (Spi-1 proto-oncogene)
- STAT5A (signal transducer and activator of transcription 5A)
- STAT5B (signal transducer and activator of transcription 5B)
- STIL (STIL centriolar assembly protein)
- SYNCRIP (synaptotagmin binding cytoplasmic RNA interacting protein)
- TAL1 (TAL bHLH transcription factor 1, erythroid differentiation factor)
- TBX1 (T-box transcription factor 1)
- TERT (telomerase reverse transcriptase)
- TET2 (tet methylcytosine dioxygenase 2)
- TMEM132A (transmembrane protein 132A)
- TNFSF10 (TNF superfamily member 10)
- TP53 (tumor protein p53)
- TRIM62 (tripartite motif containing 62)
- TSPAN3 (tetraspanin 3)
- VEGFA (vascular endothelial growth factor A)
